dendrite morphogenesis
Sus scrofa, Gene Ontology annotations

The process in which the anatomical structures of a dendrite are generated and organized.

Identifier: GO:0048813
Parent terms: is a neuron projection morphogenesis; part of dendrite development; part of cell morphogenesis involved in neuron differentiation
Child terms with annotated genes: dendritic spine morphogenesis (8); dendrite arborization (5); basal dendrite morphogenesis (2)
Aspect: biological process
Evidence codes: IBA biological aspect of ancestor; IEA electronic annotation; ISS sequence or structural similarity

Genes annotated directly (8):
- ABITRAM (actin binding transcription modulator): involved in, IBA
- BTBD3 (BTB domain containing 3): involved in, IBA
- MAP2 (microtubule associated protein 2): involved in, IEA
- MAP6 (microtubule associated protein 6): involved in, IBA; IEA
- MAPK8IP2 (mitogen-activated protein kinase 8 interacting protein 2): involved in, IEA
- MEF2A (myocyte enhancer factor 2A): involved in, ISS
- SDC2 (syndecan 2): involved in, IBA
- TMEM106B (transmembrane protein 106B): involved in, IBA; IEA

Further genes annotated to more specific terms (12):
CDC42 CHRNA7 CTNND2 DOCK10 EPHB1 EPHB3 NRP1 PTN SHANK1 TAOK2 WNT7A ZNF365
